Organism: Caenorhabditis elegans
Source: WormBase phenotype annotations

Genes whose perturbation gives this phenotype (5):
- cpx-1 (Putative complexin-1): (allele) WBPaper00037987
- gar-2 (G-protein coupled receptors family 1 profile domain-containing protein;Muscarinic acetylcholine receptor gar-2): (allele) WBPaper00032008
- gbb-1 (G-protein coupled receptors family 3 profile domain-containing protein;Gamma-aminobutyric acid type B receptor subunit 1): (allele) WBPaper00032008
- gbb-2 (Gamma-aminobutyric acid type B receptor subunit 2): (allele) WBPaper00032008
- goa-1 (Guanine nucleotide-binding protein G(o) subunit alpha): (allele) WBPaper00032008

Further genes annotated to more specific terms (82):
- 21ur-4908 (ncRNA)
- 21ur-8730 (ncRNA)
- abts-1 (Anion exchange protein)
- acr-12 (AcetylCholine Receptor)
- acr-2 (Acetylcholine receptor subunit beta-type acr-2)
- age-1 (Phosphatidylinositol 3-kinase age-1)
- alfa-1 (ALS/FTD Associated gene homolog)
- apc-1 (Anaphase-promoting complex subunit 1)
- atrn-1 (CUB domain-containing protein)
- bar-1 (Beta-catenin/armadillo-related protein 1)
- bub-1 (Mitotic checkpoint serine/threonine-protein kinase bub-1)
- C11E4.15 (ncRNA)
- cav-1 (Caveolin;Caveolin-1)
- cdkr-3 (CDK5RAP3 protein homolog)
- ced-10 (Ras-related protein ced-10)
- ced-6 (Cell death protein 6)
- dbl-1 (Protein dbl-1)
- del-8 (DEgenerin Like)
- dgk-1 (Diacylglycerol kinase)
- dhc-1 (Dynein heavy chain, cytoplasmic)
- dkf-1 (Serine/threonine-protein kinase dkf-1)
- dyb-1 (Dystrobrevin-1)
- dys-1 (Dystrophin;Dystrophin-1)
- eat-16 (RGS domain-containing protein;Regulator of G-protein signaling 7)
- eat-6 (Sodium/potassium-transporting ATPase subunit alpha)
- eel-1 (HECT-type E3 ubiquitin transferase)
- egl-30 (Guanine nucleotide-binding protein subunit alpha)
- emb-27 (Cell division cycle protein 16 homolog)
- emb-30 (Abnormal embryogenesis protein 30)
- emr-1 (Emerin homolog 1)
- erg-28 (putative ergosterol biosynthetic protein 28 homolog)
- F02E8.9 (ncRNA)
- fem-1 (Sex-determining protein fem-1)
- fzy-1 (WD repeat-containing protein fzy-1)
- gsa-1 (Guanine nucleotide-binding protein G(s) subunit alpha)
- ina-1 (Integrin alpha ina-1)
- ins-12 (INSulin related)
- ins-33 (INSulin related)
- ins-34 (INSulin related)
- itsn-1 (Intersectin-1;SH3 domain-containing protein)
- jnk-1 (Stress-activated protein kinase jnk-1)
- lis-1 (Lissencephaly-1 homolog)
- magi-1 (Guanylate kinase;Membrane-associated guanylate kinase, WW and PDZ domain-containing protein 2;PDZ domain-containing protein)
- mfsd-6 (Major facilitator superfamily associated domain-containing protein)
- mgl-1 (G-protein coupled receptors family 3 profile domain-containing protein;putative metabotropic glutamate receptor mgl-1)
- mgl-2 (G-protein coupled receptors family 3 profile domain-containing protein)
- mgl-3 (G-protein coupled receptors family 3 profile domain-containing protein)
- mig-15 (Serine/threonine-protein kinase mig-15)
- mir-8207 (ncRNA)
- mrp-6 (Multidrug resistance-associated protein lethal(2)03659)
- ncr-1 (NPC intracellular cholesterol transporter 1 homolog 1)
- nfu-1 (NFU1 iron-sulfur cluster scaffold homolog, mitochondrial)
- nhr-142 (Nuclear Hormone Receptor family)
- nhr-66 (Nuclear hormone receptor family member nhr-66)
- nmr-1 (LITAF domain-containing protein)
- npr-1 (Neuropeptide receptor npr-1)
- nsy-1 (Mitogen-activated protein kinase kinase kinase nsy-1;mitogen-activated protein kinase kinase kinase)
- ocrl-1 (Rho-GAP domain-containing protein)
- odr-8 (Ufm1-specific protease)
- plk-2 (Serine/threonine-protein kinase plk-2)
- reps-1 (REPS (RalBP1-associated Eps domain-containing protein) homolog)
- rig-3 (Neuronal immunoglobulin domain-containing protein rig-3)
- rpm-1 (E3 ubiquitin-protein ligase rpm-1)
- sek-1 (Dual specificity mitogen-activated protein kinase kinase sek-1)
- slo-1 (BK channel;Calcium-activated potassium channel slo-1)
- sma-3 (Dwarfin sma-3)
- sma-4 (Dwarfin sma-4;MH2 domain-containing protein)
- snf-1 (Sodium: Neurotransmitter symporter Family)
- snn-1 (ATP-grasp domain-containing protein)
- str-262 (Seven TM Receptor)
- syx-3 (Putative syntaxin-3)
- tom-1 (Lethal giant larvae homologue 2 domain-containing protein;V-SNARE coiled-coil homology domain-containing protein)
- uba-5 (Ubiquitin-like modifier-activating enzyme 5)
- unc-25 (Glutamate decarboxylase;Glutamate decarboxylase 1)
- unc-32 (V-type proton ATPase 116 kDa subunit a 1)
- unc-43 (Calcium/calmodulin-dependent protein kinase II association-domain domain-containing protein;Calcium/calmodulin-dependent protein kinase type II)
- unc-47 (Vesicular GABA transporter)
- unc-53 (Adapter protein unc-53;Calponin-homology (CH) domain-containing protein)
- unc-73 (CRAL-TRIO domain-containing protein;DH domain-containing protein;Rho guanine nucleotide exchange factor 26;Triple functional domain protein)
- vab-2 (Ephrin RBD domain-containing protein)
- vav-1 (Protein vav;Protein vav-1)
- W10C6.3

Phenotype: acetylcholinesterase inhibitor hypersensitive
Animals respond to an acetylcholinesterase inhibitor at a lower concentration or a shorter exposure compared to control animals.
Identifier: WBPhenotype:0000500
Parent terms: is a drug hypersensitive; is a acetylcholinesterase inhibitor response variant
Child terms with annotated genes: aldicarb hypersensitive (87)
